neural crest cell development
Homo sapiens, Harmonizome dataset GO Biological Process Annotations 2023

The process aimed at the progression of a neural crest cell over time, from initial commitment of the cell to its specific fate, to the fully functional differentiated cell. (Gene Ontology, GO_0014032)

Link: http://amigo.geneontology.org/amigo/term/GO_0014032
Set type: biological process
Association: gene-biological process associations from curated gene annotations
Measurement: association by literature curation

Genes (45):
- ANXA6 (annexin A6)
- ARB2A (ARB2 cotranscriptional regulator A)
- CDH2 (cadherin 2)
- CORO1C (coronin 1C)
- CYP26C1 (cytochrome P450 family 26 subfamily C member 1)
- ERBB4 (erb-b2 receptor tyrosine kinase 4)
- GDNF (glial cell derived neurotrophic factor)
- HTR2B (5-hydroxytryptamine receptor 2B)
- KBTBD8 (kelch repeat and BTB domain containing 8)
- KLHL12 (kelch like family member 12)
- NELL1 (neural EGFL like 1)
- NOLC1 (nucleolar and coiled-body phosphoprotein 1)
- NRG1 (neuregulin 1)
- NRTN (neurturin)
- PDCD6 (programmed cell death 6)
- PEF1 (penta-EF-hand domain containing 1)
- PHACTR4 (phosphatase and actin regulator 4)
- RADIL (Rap associating with DIL domain)
- SEMA3A (semaphorin 3A)
- SEMA3B (semaphorin 3B)
- SEMA3C (semaphorin 3C)
- SEMA3D (semaphorin 3D)
- SEMA3E (semaphorin 3E)
- SEMA3F (semaphorin 3F)
- SEMA3G (semaphorin 3G)
- SEMA4A (semaphorin 4A)
- SEMA4B (semaphorin 4B)
- SEMA4C (semaphorin 4C)
- SEMA4D (semaphorin 4D)
- SEMA4F (ssemaphorin 4F)
- SEMA4G (semaphorin 4G)
- SEMA5A (semaphorin 5A)
- SEMA5B (semaphorin 5B)
- SEMA6A (semaphorin 6A)
- SEMA6B (semaphorin 6B)
- SEMA6C (semaphorin 6C)
- SEMA6D (semaphorin 6D)
- SEMA7A (semaphorin 7A (JohnMiltonHagen blood group))
- SHH (sonic hedgehog signaling molecule)
- SNAI2 (snail family transcriptional repressor 2)
- SOX10 (SRY-box transcription factor 10)
- SOX8 (SRY-box transcription factor 8)
- TAPT1 (transmembrane anterior posterior transformation 1)
- TBX1 (T-box transcription factor 1)
- TCOF1 (treacle ribosome biogenesis factor 1)
